ATP-binding cassette (ABC) transporter complex, substrate-binding subunit-containing
Pseudomonas aeruginosa PAO1, Gene Ontology annotations

A complex for the transport of metabolites into the cell, consisting of 5 subunits: two ATP-binding subunits, two membrane spanning subunits, and one substrate-binding subunit. In organisms with two membranes, the substrate-binding protein moves freely in the periplasmic space and joins the other subunits only when bound with substrate. In organisms with only one membrane the substrate-binding protein is tethered to the cytoplasmic membrane and associated with the other subunits. Transport of the substrate across the membrane is driven by the hydrolysis of ATP.

Identifier: GO:0055052
Parent terms: is a ATP-binding cassette (ABC) transporter complex
Aspect: cellular component
Evidence codes: IEA electronic annotation; ISS sequence or structural similarity

Genes annotated directly (2):
- PA5376 (ABC transporter ATP-binding protein): part of, IEA
- PA3888 (ABC transporter permease): part of, ISS PMID:17660277
